Factor: ZMYM3 (zinc finger MYM-type containing 3) (part 2 of 2)
Species: Homo sapiens
Database: GTRD 20.06
Method: at least one ChIP-seq meta-cluster of the factor in the promoter, -1000 to +100 bp from the transcription start site

Bound genes, continued:
HTR4, HTR6, ICAM1, ICMT, ICMT-DT, ICOS, ID1, IDH1, IER3IP1, IFFO2, IFI27, IFI30, IFI35, IFIT3, IFITM3, IFITM9P, IFT122, IFT140, IGF2R, IGFBP4, IGHMBP2, IGLL5, IGSF23, IGSF3, IL12RB1,
IL15RA, IL17B, IL17RD, IL1RAP, IL21R, IL22RA2, IL23R, IL2RB, IL33R, IL40, IL4R, IMMP2L, IMMT, IMPA2, INAVA, INF2, INO80, INO80C, INPP5B, INPPL1, INTS12, INTS6-AS1, IPO9, IQCE, IQCF4P,
IQCH-AS1, IQGAP2, IQUB, IRAG1, IRAK2, IRF2BP1, IRX6, ISOC2, ITGA11, ITGA2B, ITGAL, ITGB4, ITGB5, ITGB8, ITIH1, ITK, ITPK1, ITPR1, IZUMO4, JAG2, JAGN1, JAML, JARID2, JCHAIN, JDP2,
JMJD6, JRK, JUP, KANK2, KANK3, KANSL1, KANSL1-AS1, KANSL2, KANSL3, KANTR, KASH5, KAT14, KAT2B, KAT6A, KAZN, KCNC3, KCND1, KCNK1, KCNK5, KCNMB1, KCNN1, KCNN4, KCTD10, KCTD14, KCTD17,
KCTD20, KCTD21, KCTD21-AS1, KCTD6, KDM2B, KDM4B, KDM5B, KDM8, KDSR, KEAP1, KHDC4, KHDRBS3, KIAA0586, KIAA0930, KIAA1191, KIAA1671, KIAA1755, KIF12, KIF16B, KIF18B, KIF2C, KIF6, KIF9, KIFC2, KISS1,
KISS1R, KLC3, KLF11, KLHDC1, KLHL12, KLHL17, KLHL21, KLHL26, KLHL36, KLHL41, KLK10, KLK15, KLK8, KMT2C, KMT2E, KMT5A, KNL1, KNOP1, KPNA5, KPNB1, KPTN, KRABD3, KREMEN1, KRT14, KRT15,
KRT16, KRT18P35, KRT4, KRT7, KRT75, KRT8P11, KRTAP5-AS1, KSR1, KTN1, KTN1-AS1, KXD1, L1TD1, L3MBTL3, LAG3, LAIR1, LAMA5, LAMC3, LAMP2, LAMTOR5, LAMTOR5-AS1, LAPTM5, LARP1, LATS2, LBHD1, LCN8,
LCP2, LCTL, LDAF1, LDHD, LDLR, LDLRAD2, LDLRAP1, LEO1, LFNG, LGALS1, LGALS12, LGALS4, LGALS9, LIG1, LILRB3, LILRB4, LIMK2, LINC-PINT, LINC00051, LINC00173, LINC00240, LINC00339, LINC00427, LINC00620, LINC00877,
LINC00917, LINC00926, LINC01011, LINC01012, LINC01144, LINC01234, LINC01250, LINC01260, LINC01270, LINC01276, LINC01347, LINC01398, LINC01503, LINC01567, LINC01574, LINC01587, LINC01637, LINC01686, LINC01757, LINC01778, LINC01805, LINC01844, LINC01852, LINC01929, LINC01979,
LINC01981, LINC02028, LINC02104, LINC02125, LINC02210, LINC02213, LINC02323, LINC02345, LINC02356, LINC02395, LINC02396, LINC02436, LINC02569, LINC02593, LINC02596, LINC02613, LINC02710, LINC02749, LINC02763, LINC02777, LINC02783, LINC02833, LINC02863, LINC02868, LINC02912,
LINC02927, LINC02953, LINC02971, LINC03009, LINC03040, LINC03046, LINC03048, LINGO1, LINGO1-AS2, LIPG, LITAF, LITAFD, LMBR1L, LMNA, LMNB2, LMNTD2, LMTK3, LNCATV, LOC100128674, LOC100131496, LOC100287430, LOC100418723, LOC100419928, LOC100506911, LOC100996437,
LOC101927468, LOC101928093, LOC101928682, LOC101929021, LOC101929494, LOC102724877, LOC103344931, LOC104613533, LOC105369908, LOC105370645, LOC105372435, LOC105372725, LOC105372990, LOC105375070, LOC105376654, LOC105378044, LOC105379327, LOC107984807, LOC107985579, LOC112268198, LOC124900247, LOC124900275, LOC124900316, LOC124900333, LOC124900375,
LOC124900400, LOC124900421, LOC124900448, LOC124900453, LOC124900529, LOC124902280, LOC124904048, LOC124904116, LOC124904154, LOC124904686, LOC124906146, LOC124906209, LOC124909425, LOC154449, LONP1, LOXL1, LOXL2, LOXL4, LPAR2, LPCAT1, LPCAT2, LPIN1, LPIN2, LPIN3, LPP-AS2,
LRFN1, LRG1, LRP10, LRP12, LRP8, LRRC25, LRRC27, LRRC59, LRRC75A, LSM10, LSP1, LSR, LST1, LTB4R, LTBP4, LTO1, LUC7L2, LUCAT1, LY96, LYL1, LYPLAL1, LYRM4-AS1, LZIC, LZTS3, MAB21L4,
MACF1, MAD1L1, MAD2L1BP, MADCAM1, MAFK, MAGI3, MAML2, MAML3, MAN1C1, MAN2B2, MAN2C1, MAP1LC3B, MAP2K1, MAP2K3, MAP3K10, MAP4, MAP4K2, MAP7D1, MAPK6, MAPK8, MAPK8IP1, MAPKAP1, MAPRE1, MAPRE2, MAPT,
MARCHF2, MARF1, MARK4, MARS1, MASP1, MASP2, MAST3, MATK, MATN1-AS1, MB, MBD4, MBIP, MCFD2, MCIDAS, MCL1, MCM2, MCM7, MCOLN1, MCRIP2, MDGA1, MDN1, MDS2, MECP2, MECR, MED12,
MEF2A, MEGF8, MEGF9, MEIS3, MELK, MELTF, MEMO1, MEN1, Metazoa_SRP, METTL14, METTL14-DT, METTL21A, METTL22, METTL3, MFGE8, MFHAS1, MFNG, MFRP, MFSD12, MFSD2A, MFSD6, MGAT1, MGAT3-AS1, MGAT4B, MGAT5,
MGC12916, MGST3, MIA, MIA2, MIB1, MICAL2, MICB, MIDEAS, MIDN, MIER1, MIGA2, MIIP, MINDY4, MINK1, MIR1180, MIR1205, MIR1207, MIR1238, MIR1302-3, MIR145, MIR146B, MIR23A, MIR27A, MIR3139, MIR3181,
MIR345, MIR3619, MIR365A, MIR3681HG, MIR3688-2, MIR378D2HG, MIR3922, MIR3976HG, MIR4284, MIR4425, MIR4487, MIR4489, MIR4497, MIR4656, MIR4662A, MIR4684, MIR4692, MIR4701, MIR4734, MIR4999, MIR548AA2, MIR548AW, MIR548H2, MIR5695, MIR5696,
MIR589, MIR607, MIR6089, MIR649, MIR6782, MIR6860, MIR6881, MIR762HG, MIR769, MIR7848, MIR7973-1, MIR8063, MIR9-1, MIR9-1HG, MISP, MISP3, MKNK1, MKNK1-AS1, MKNK2, MLEC, MLLT1, MMP15, MMP17, MMP2, MMP28,
MMRN2, MOB1A, MOB3C, MORF4L1, MOSPD3, MPHOSPH9, MPO, MPPE1, MPRIP, MPV17, MRAS, MRC2, MRGPRF, MRNIP, MRPL11, MRPL19, MRPL20, MRPL34, MRPL35, MRPL39, MRPL42, MRPL45, MRPL48, MRPL52, MRPL53P1,
MRPS10, MRPS15, MRPS17, MRRF, MRTFB, MRTO4, MS4A3, MSH6, MSN, MTCL2, MTCYBP45, MTFMT, MTFP1, MTHFD2, MTHFD2L, MTHFSD, MTIF2P1, MTMR14, MTOR, MTPAP, MTSS2, MTURN, MUL1, MVB12A, MXI1,
MYDGF, MYH10, MYH11, MYL6B, MYLK, MYLK4, MYMK, MYO10, MYO15A, MYO15B, MYO18A, MYO19, MYO1F, MYO1H, MYO5C, MYOM3, MYRF, MZB1, N4BP1, N4BP2L2, N4BP3, NAA20, NAA50P2, NACC1, NACC2,
NAE1, NAF1, NAGA, NAGPA-AS1, NANOS3, NATD1, NAV2, NAXE, NBEAL1, NBEAL2, NCAN, NCF4, NCK1, NCKAP1L, NCLN, NCOA6, NCOR1, NCOR2, NDEL1, NDRG1, NDRG3, NDST1, NDUFA3, NDUFA5P3, NDUFA6,
NDUFB10, NDUFB4, NDUFB7, NDUFB9, NDUFV2, NEDD1, NEDD4L, NEDD9, NEIL1, NEK6, NELFA, NELFB, NEMF, NEMP2, NEMP2-DT, NEPRO-AS1, NFASC, NFATC3, NFE2, NFE2L2, NFIC, NFKBIA, NFKBID, NFKBIE, NGEF,
NGFR-AS1, NHERF1, NIBAN2, NIBAN3, NICOL1, NIFKP9, NINJ2, NIP7, NIPA2, NIPSNAP1, NIPSNAP2, NIT1, NIT2, NKAIN1, NKD1, NKD2, NLRP1, NLRP14, NLRP3, NLRP8, NLRX1, NME4, NMI, NMT1, NMUR1,
NOC2L, NOC2LP1, NOD2, NOL10, NOL11, NOL12, NOL4L-AS1, NOL4L-DT, NOP35P1, NOP53, NOP58, NOS3, NOSIP, NOVA2, NOX5, NQO2, NR1H3, NR1H4, NR2C2AP, NR2F6, NR4A1, NR6A1, NRF1, NSMCE1, NSMCE1-DT,
NSMF, NT5C2, NT5DC3, NT5DC4, NTAN1, NTHL1, NTMT1, NTRK1, NTRK3, NUCB1, NUCB2, NUCKS1, NUDCD1, NUDT21, NUP153, NUP214, NUTM1, NVL, NXPH3, OAS2, OAS3, OBSL1, OCEL1, OCIAD1, ODAD4,
OGFOD2, OGG1, OLIG1, OLMALINC, OPA3, OPRL1, OR6S1, ORC2, ORC5, OS9, OSBPL3, OSBPL5, OSGIN1, OSM, OTOA, OTOF, OVOL3, P2RX3, P2RX4, P2RY13, P2RY6, P4HA2, PABIR1, PABPC1L, PACS2,
PACSIN1, PACSIN3, PADI2, PADI4, PAK4, PALM, PAM16, PAOX, PAPPA, PAPPA-AS1, PAQR7, PARN, PARP15, PASK, PAX5, PAX8, PAX9, PBX1, PC, PCBD2, PCBP1-AS1, PCCA, PCDH1, PCDH12, PCGF1,
PCIF1, PCLAF, PCMTD2, PCNX2, PCSK4, PCTP, PDCD2L, PDCD6, PDCL, PDCL3, PDE2A, PDE4A, PDE4C, PDE6D, PDE6G, PDE8A, PDGFRB, PDIA5, PDK1, PDK2, PDLIM1, PDLIM4, PDLIM7, PDP1, PDPK1,
PDRG1, PDXP, PEAR1, PEBP1, PELATON, PEPD, PET117, PEX13, PEX14, PEX5, PFDN2, PFDN4, PFKFB3, PGAM1, PGBD2, PGLS, PGLYRP1, PGPEP1, PHF19, PHKG2, PHLDA2, PHLDB1, PHOSPHO1, PHRF1, PHTF1,
PHTF2, PHYH, PHYHIP, PHYKPL, PI4K2A, PIANP, PIDD1, PIERCE2, PIGA, PIGB, PIGBOS1, PIGH, PIGPP4, PIGU, PIGV, PIH1D1, PIK3AP1, PIK3R2, PIM3, PIN4, PIP5K1C, PIP5KL1, PISD, PISRT1, PITHD1,
PITPNA, PITPNB, PKD1L2, PKD2L2, PKMYT1, PKN1, PKN3, PKP3, PKP4, PLA2G4C, PLA2G4C-AS1, PLA2G4E, PLA2G4F, PLA2G6, PLAAT3, PLAC1, PLAC9P1, PLAGL2, PLAU, PLB1, PLBD2, PLCD1, PLCD3, PLD1, PLD3,
PLEKHA4, PLEKHA5, PLEKHA6, PLEKHA7, PLEKHA8, PLEKHB1, PLEKHG2, PLEKHH3, PLEKHM1, PLEKHM3, PLIN3, PLIN4, PLIN5, PLK5, PLLP, PLOD1, PLOD3, PLPP3, PLPPR2, PLXDC1, PLXNA2, PLXNC1, PLXND1, PMEPA1, PMM1,
PNKP, PNN, PNPLA4, PNPLA5, PNPLA6, PNPT1, POC5, POFUT1, POLD1, POLG, POLM, POLN, POLR1G, POLR2D, POLR2F, POLR2F-AS1, POLR2H, POLR3E, POLR3K, POLRMT, POM121, POM121C, POMGNT1, POR, PORCN,
PORCN-DT, POU2AF1, POU2F2, PPARA, PPARGC1B, PPEF1, PPHLN1, PPIA, PPIAP46, PPID, PPM1H, PPM1M, PPP1R13L, PPP1R16A, PPP1R16B, PPP1R1A, PPP1R1B, PPP1R7, PPP1R8, PPP1R9A, PPP1R9B, PPP2CB, PPP2R1A, PPP2R2A, PPP3CB,
PPP3CB-AS1, PPP4R1, PPP4R3B, PPP5C, PPP6C, PPP6R1, PPP6R3, PRAM1, PRCP, PRDM11, PRDM15, PREX1, PRICKLE4, PRKAB1, PRKAB2, PRKACA, PRKCD, PRKCH, PRKD2, PRKRIP1, PRMT1, PRMT2IP, PROC, PRODH2, PROSER2,
PRPF40B, PRR22, PRR5, PRR5-ARHGAP8, PRRC1, PRRC2A, PRRT3, PRSS16, PRSS27, PRSS47P, PRSS53, PRSS54, PRXL2C, PSCA, PSD, PSD4, PSEN1, PSMA1, PSMA2, PSMA4, PSMB2, PSMB7, PSMC6, PSMD4, PSMD5,
PSMD9, PSME1, PSME2, PSMF1, PSMG2, PSMG3, PSMG3-AS1, PSTK, PTCD1, PTCD2, PTENP1, PTGES2, PTGS1, PTK2, PTK7, PTOV1, PTP4A1, PTP4A2, PTPA, PTPDC1, PTPN1, PTPN5, PTPRA, PTPRU, PTRHD1,
PTS, PUM1, PURA, PURB, PVT1, PXK, PXMP4, PXT1, PYGB, PYGM, QDPR, QPCT, QPRT, QTMAN, R3HDM4, R3HDML-AS1, RAB11B, RAB11FIP1, RAB11FIP3, RAB11FIP5, RAB14, RAB1A, RAB26, RAB27A, RAB2A,
RAB35-AS1, RAB36, RAB3GAP1, RAB3IL1, RAB3IP, RAB40C, RAB44, RAB4A, RAB4B, RAB5A, RAB5C, RAB8A, RAB8B, RABEP1, RABEP2, RABGEF1, RABGEF1P2, RABGGTA, RAC2, RACK1, RAD1, RAD21, RAI1, RAI14, RALBP1,
RALGDS, RAN, RANBP3, RANBP9, RAP1A, RAP1GAP, RAPGEF1, RAPGEF3, RAPH1, RARA, RARB, RARS1, RASAL1, RASAL2, RASAL2-AS1, RASGEF1A, RASGEF1C, RASGRP2, RASGRP3, RASSF3, RASSF5, RASSF7, RAVER1, RBBP6, RBM20,
RBM3, RBM47, RBM4B, RBM5, RBMS1, RBPMS, RBPMS2, RCAN3, RCC1, RCC1L, RCCD1, RELB, RELT, RER1, RERE, RESF1, REX1BD, REXO1, RFC2, RFC3, RFFL, RFTN1, RFX2, RFX4, RGL3,
RGS10, RGS19, RHBDD3, RHBDF1, RHBDF2, RHBDL1, RHCE, RHEX, RHNO1, RHOF, RHOH, RIF1, RILPL2, RIMOC1, RIN2, RIN3, RIOK3, RIOX1, RIPK1, RIPOR1, RITA1, RMP24, RMP64, RN7SKP112, RN7SKP130,
RN7SKP169, RN7SKP241, RN7SKP59, RN7SKP91, RN7SL181P, RN7SL2, RN7SL3, RN7SL322P, RN7SL337P, RN7SL346P, RN7SL36P, RN7SL392P, RN7SL399P, RN7SL413P, RN7SL546P, RN7SL574P, RN7SL605P, RN7SL654P, RN7SL713P, RN7SL752P, RN7SL771P, RN7SL814P, RN7SL832P, RNA5SP117, RNA5SP162,
RNA5SP232, RNA5SP252, RNA5SP305, RNA5SP43, RNA5SP433, RNA5SP482, RNF114, RNF14, RNF144A, RNF149, RNF168, RNF185, RNF19A, RNF24, RNF40, RNF44, RNF7, RNH1, RNU1-108P, RNU11, RNU2-4P, RNU2-72P, RNU4-2, RNU4ATAC, RNU4ATAC2P,
RNU5A-3P, RNU5D-2P, RNU6-1009P, RNU6-1069P, RNU6-1154P, RNU6-1191P, RNU6-1237P, RNU6-1276P, RNU6-22P, RNU6-232P, RNU6-244P, RNU6-270P, RNU6-323P, RNU6-339P, RNU6-393P, RNU6-466P, RNU6-558P, RNU6-560P, RNU6-777P, RNU6-919P, RNU6-944P, RNU6-949P, RNU6-94P, RNU6-972P, RNU6-992P,
RNU6ATAC18P, RNU7-1, RNU7-140P, RNU7-181P, RNU7-38P, RNVU1-14, RNVU1-19, RNVU1-27, RNVU1-6, RNY1, ROGDI, ROM1, RP1L1, RPA1, RPA2, RPAP1, RPH3A, RPL10, RPL10P12, RPL13A, RPL13AP27, RPL13P7, RPL18, RPL21P107, RPL21P29,
RPL23AP80, RPL23AP89, RPL26L1-AS1, RPL29P34, RPL30P12, RPL31P33, RPL32, RPL32P20, RPL5P24, RPL6, RPL7L1, RPN2, RPP14, RPS10P5, RPS14, RPS14P6, RPS18, RPS21P7, RPS23P10, RPS23P9, RPS25P3, RPS3P3, RPS3P5, RPS4XP19, RPS6KB1,
RPS6KL1, RRAGB, RRM1, RRM2, RRP12, RS1, RSAD1, RSBN1L, RSL1D1, RSPH14, RSPO1, RSPO4, RSRP1, RTF1, RTKN, RTN4, RWDD3-DT, RYR1, S100A16, SACK1D, SACK1G, SAFB, SAFB2, SALL2, SAMD11,
SAMD14, SAMD8, SAR1A, SARDH, SARS2, SASH1, SAT1, SATB2, SBDS, SBNO2, SBSN, SCAMP1, SCAMP1-AS1, SCAMP2, SCAMP4, SCAP, SCARB1, SCARNA21B, SCFD1, SCGB1A1, SCHIP1, SCML1, SCN8A, SCNN1A, SCNN1D,
SCRN1, SCRN2, SCYL1, SDC3, SDC4, SDHAF4, SDHAP1, SDHAP2, SDHAP3, SDHAP4, SDSL, SEC14L2, SEC14L5, SECISBP2L, SELENOW, SELPLG, SEMA3F, SEMA4B, SEMA4C, SEMA6A, SEMA6C, SEMA7A, SEPTIN12, SEPTIN2, SEPTIN5,
SEPTIN9, SEPTIN9-DT, SERAC1, SERGEF, SERINC5, SERPINA4, SERPINA5, SERPINB8P1, SERPINC1, SERPINF1, SERPINF2, SERPING1, SERPINH1, SETD1A, SETDB2, SETX, SEZ6, SF3A3, SFT2D2, SFTA2, SGCA, SGK2, SGK3, SGSM1, SGSM2,
SH2D2A, SH2D3A, SH2D3C, SH2D5, SH3BP1, SH3BP5, SH3PXD2B, SH3TC2, SHANK1, SHCBP1, SHD, SHFL, SHISA8, SHKBP1, SHQ1, SIAH2, SIGIRR, SIGLEC1, SIGLEC14, SIGLEC5, SIPA1, SIPA1L3, SIRPA, SIRT1, SIRT6,
SLAMF6, SLC11A1, SLC12A4, SLC12A5, SLC13A3, SLC15A3, SLC15A4, SLC16A1, SLC17A8, SLC1A5, SLC1A6, SLC1A7, SLC22A15, SLC22A8, SLC23A1, SLC24A1, SLC25A14, SLC25A15, SLC25A16, SLC25A20, SLC25A23, SLC25A24, SLC25A29, SLC25A35, SLC25A39,
SLC25A42, SLC25A43, SLC25A47, SLC26A6, SLC27A1, SLC27A4, SLC29A2, SLC29A3, SLC29A4, SLC2A1, SLC2A1-DT, SLC2A8, SLC2A9-AS1, SLC30A6, SLC30A6P1, SLC35A1, SLC35B1, SLC36A4, SLC38A10, SLC38A3, SLC39A1, SLC39A13, SLC39A3, SLC41A3, SLC43A1,
SLC43A2, SLC44A1, SLC46A1, SLC4A1, SLC4A11, SLC4A5, SLC51A, SLC5A5, SLC60A2, SLC60A2-DT, SLC6A1-AS1, SLC6A12, SLC6A20, SLC6A4, SLC6A6, SLC7A2, SLC7A3, SLC7A6, SLC8A2, SLC8B1, SLC9A5, SLC9A6, SLC9A8, SLCO2B1, SLCO4A1,
SLF2, SLX4, SLX9, SMAD3, SMAD6, SMAGP, SMAP2, SMARCA1, SMARCC2, SMARCD2, SMASR, SMCO4, SMCR2, SMG1, SMG8, SMIM19, SMIM33, SMIM35, SMN2, SMOC1, SMPD4, SMPD4P1, SMTN, SMU1, SMUG1,
SMUG1-AS1, SMYD3, SMYD4, SNHG11, SNHG16, SNHG3, SNHG33, SNHG5, SNIP1, SNN, SNORA63, SNORA70G, SNORA74C-1, SNORD13, SNORD3J, SNPH, SNRNP25, SNRNP27, SNRPC, SNRPCP14, SNRPCP8, SNRPE, SNU13, SNUPN, SNX11,
SNX15, SNX19, SNX21, SNX25, SNX29, SNX29P2, SNX4, SOCS7, SOD1, SORBS1, SORT1, SOX6, SP110, SPACA5, SPAG1, SPAG4, SPAG5, SPAG7, SPATA2, SPATA20, SPATA3-AS1, SPATA9, SPDEF, SPEG, SPEN,
SPHK1, SPHK2, SPIDR, SPINT2, SPIRE2, SPOCD1, SPON2, SPOPL, SPPL2C, SPRED2, SPRY4, SPRYD4, SPRYD7, SPTBN2, SRC, SRCAP, SRCIN1, SRD5A3, SREBF2, SRP14-DT, SRPK1, SRPK2, SRRM3, SRRT, SRSF12,
SRXN1, SS18, SSB, SSBP3, SSBP4, SSC5D, SSH1, SSNA1, SSPN-AS1, SSPOP, SSUH2, ST20, ST20-MTHFS, ST3GAL1, ST6GAL1, ST6GALNAC6, ST6GALNAC6-1, ST7L, STAC2, STAG1, STAG1-DT, STAP2, STARD10, STARD3NL, STARD4-AS1,
STARD9, STAT2, STAT5A, STAT6, STEAP1B-AS1, STEAP3-AS1, STH, STIP1, STK10, STK16, STK17B, STK3, STK4, STK4-DT, STK40, STN1, STOML1, STPG1, STPG3-AS1, STRA6, STRIP1, STX12, STX16, STX16-NPEPL1, STX18,
STX18-AS1, STX1A, STX1B, STX6, STXBP2, STYX, SUCLA2, SULT2B1, SUOX, SUPT4H1, SUPT5H, SUPV3L1, SUSD2, SUSD3, SVBP, SVOP, SWSAP1, SYCE2, SYCP2L, SYDE2, SYMPK, SYN3, SYNE1, SYNE3-AS1, SYNGR2,
SYNGR3, SYNPO, SYNPO2L, SYT11, SYT12, SYT3, SYT8, SYTL1, TAF1B, TAF2, TAF6L, TAF8, TAFA2, TAGLN, TANGO2, TANK, TAOK3, TARS3, TATDN1, TATDN2, TAX1BP1, TBC1D10A, TBCA, TBCD, TBCEL,
TBL1X, TBL1XR1, TBX21, TBX6, TCAP, TCEA1, TCEANC, TCF3, TCFL5, TCIRG1, TCN1, TCN2, TCTN3, TDP1, TDRD7, TEC, TECPR2, TECR, TENT2, TENT4B, TENT5B, TENT5C-DT, TERF2, TESC, TESMIN,
TET1, TEX2, TEX38, TEX41, TFAM, TFB1M, TFCP2L1, TFDP2, TFE3, TFEB, TG, TGFBI, TGFBR1, TGIF1, TGILR, THRA, THSD4, THUMPD1, THUMPD2, TIA1, TICRR, TIGD1, TIGD6, TIMCC, TIMM44,
TIMM50, TIMM9, TIMP1, TINAGL1, TINCR, TIPARP, TIPE1, TIPIN, TJP2, TJP3, TK1, TK2, TKFC, TKT, TLE2, TLE5, TLE6, TLK1, TLK2, TM6SF1, TMBIM1, TMC6, TMC8, TMCO1, TMED1,
TMED4, TMED7, TMED7-TICAM2, TMED9, TMEFF1, TMEM100, TMEM119, TMEM120A, TMEM125, TMEM130, TMEM132A, TMEM132D-AS1, TMEM134, TMEM138, TMEM139, TMEM143, TMEM144, TMEM147-AS1, TMEM14B, TMEM14B-DT, TMEM150B, TMEM151A, TMEM161A, TMEM177, TMEM186,
TMEM190, TMEM198B, TMEM200B, TMEM229B, TMEM242, TMEM248, TMEM254, TMEM259, TMEM273, TMEM35B, TMEM37, TMEM40, TMEM50B, TMEM54, TMEM62, TMEM63B, TMEM9, TMEM91, TMEM98, TMPPE, TMPRSS13, TMPRSS4, TMPRSS6, TMPRSS9, TMUB2,
TNFAIP3, TNFRSF10B, TNFRSF10B-AS1, TNFRSF12A, TNFRSF18, TNIP1, TNNC1, TNPO2, TNRC6B, TNS1, TNS2, TNS4, TOB1-AS1, TOGARAM2, TOMM40, TOR1A, TOR1AIP2, TOX2, TP53I11, TPD52L2, TPK1, TPM1, TPM4, TPRA1, TPRX1,
TPST2, TPT1, TPTEP1, TRA2A, TRABD, TRABD2B, TRADD, TRAF6, TRAJ5, TRAJ56, TRAK1, TRAK2, TRANK1, TRAPPC14, TRAPPC3, TRBV21-1, TREX2, TRIB1, TRIB3, TRIM26, TRIM27, TRIM31-AS1, TRIM32, TRIM56, TRIM59,
TRIM69, TRIOBP, TRIP4, TRIQK, TRIR, TRMT1, TRMT13, TROAP, TRPC6P10, TRPM6, TRPV3, TRPV4, TRUB2, TSACC, TSC1, TSC2, TSKU, TSKU-AS1, TSLIG3C, TSPAN14, TSPAN31, TSPAN32, TSPEAR, TSPEAR-AS1, TSPO,
TSTD2, TTC12, TTC12-DT, TTC21B, TTC28, TTC33, TTC39A, TTC6, TTI2, TTLL13, TTLL3, TTLL5, TTLL9, TTYH2, TTYH3, TUB, TUBA8, TUBAL3, TUBAP7, TUBG2, TUFM, TUG1, TULP1, TUT4, TXN,
TXN2, TXNDC11, TXNDC12, TXNDC15, TXNRD1, TYK2, TYMS, TYRO3, TYROBP, TYW1, U2AF2, UBA1, UBB, UBE2C, UBE2D2, UBE2I, UBE2I-AS1, UBE2J1, UBE2L3, UBE2O, UBE2Q1, UBE2Q2P13, UBE2S, UBE2V1, UBE2V1P4,
UBE2V2, UBE4A, UBFD1, UBOX5, UBP1, UBR3, UBR7, UBXN4, UBXN6, UBXN8, UCK2, UGGT1, UNC13A, UNC45A, UNC93B1, UNG, UPF1, UQCC3, UQCR11, UQCRC1, URAHP, USP2, USP3, USP3-AS1, USP35,
USP45, USP6NL, USP7, UTP11, UTP6, UTRN, VAMP1, VAMP5, VARS2, VAT1, VAT1L, Vault-3, VAV1, VCL, VGLL4, VIL1, VILL, VIRMA, VMP1, VN1R105P, VPS11, VPS13D, VPS28, VPS37B, VPS37D,
VRK3, VSIG10L, VSTM2L, VSTM4, VTRNA1-1, VTRNA1-3, VTRNA2-1, VWA8-AS1, VWCE, WAC, WARS2, WAS, WASF2, WDFY1, WDHD1, WDR12, WDR18, WDR19, WDR38, WDR43, WDR45, WDR59, WDR74, WDR83, WFDC3,
WFIKKN2, WHRN, WIPF2, WNT10A, WNT2B, WNT5B, WSCD1, WSCD2, WT1, WWC2, WWP2, XBP1, XIAP, XPNPEP1, XPO5, XPO6, XRCC1, XXYLT1-AS2, XYLT1, YAF2, YEATS2, YIF1B, YJU2B, YPEL1, YY1AP1,
Y_RNA, Z93930.2, Z97653.1, Z99943.1, ZBED8L, ZBTB11-AS1, ZBTB17, ZBTB22, ZBTB3, ZBTB35, ZBTB38, ZBTB40, ZBTB47, ZBTB6, ZC3H13, ZC3H14, ZC3H8, ZCCHC17, ZCCHC3, ZDHHC12, ZDHHC18, ZDHHC24, ZDHHC3, ZDHHC9, ZFAND2A,
ZFAND4, ZFP36L1, ZFP69, ZFR2, ZFYVE16, ZFYVE19, ZFYVE28, ZGLP1, ZKSCAN5, ZMIZ1, ZMYM6, ZMYND8, ZNF175, ZNF182, ZNF184, ZNF234, ZNF236, ZNF24, ZNF324, ZNF331, ZNF346, ZNF391, ZNF394, ZNF395, ZNF396,
ZNF423, ZNF428, ZNF443, ZNF473-AS1, ZNF486, ZNF500, ZNF514, ZNF524, ZNF548, ZNF57, ZNF579, ZNF580, ZNF581, ZNF606, ZNF609, ZNF611, ZNF638, ZNF641, ZNF655, ZNF668, ZNF687, ZNF688, ZNF696, ZNF718, ZNF749,
ZNF764, ZNF771, ZNF780A, ZNF792, ZNF799, ZNF839, ZNF84, ZNRF1, ZNRF4, ZSCAN25, ZSWIM3, ZSWIM4
